Organism: Homo sapiens
Source: Probes & Drugs

Targets (11):
- PTPN11 (protein tyrosine phosphatase non-receptor type 11): biochemical pActivity 5.15
- MEN1 (menin 1): biochemical pActivity 4.55
- CYP2C9 (cytochrome P450 family 2 subfamily C member 9): biochemical pActivity 5.45
- CYP3A4 (cytochrome P450 family 3 subfamily A member 4): biochemical pActivity 5.95
- KDM4E (lysine demethylase 4E): biochemical pActivity 4.4
- NPSR1 (neuropeptide S receptor 1): biochemical pActivity 4.9
- MAPT (microtubule associated protein tau): biochemical pActivity 4.7
- KMT2A (lysine methyltransferase 2A): biochemical pActivity 4.55
- RORC (RAR related orphan receptor C): biochemical pActivity 4.85
- CYP2C19 (cytochrome P450 family 2 subfamily C member 19): biochemical pActivity 5.2
- ALDH1A1 (aldehyde dehydrogenase 1 family member A1): biochemical pActivity 5.15

Compound: PD230746
